neuron fate commitment
Drosophila melanogaster, Gene Ontology annotations

The process in which the developmental fate of a cell becomes restricted such that it will develop into a neuron.

Identifier: GO:0048663
Synonyms: neuron lineage restriction; neuronal lineage restriction
Parent terms: is a cell fate commitment; part of neuron differentiation
Child terms with annotated genes: photoreceptor cell fate commitment (81); neuron fate determination (9); neuron fate specification (31)
Aspect: biological process
Evidence codes: IBA biological aspect of ancestor; IEA electronic annotation; IMP mutant phenotype

Genes annotated directly (9):
- amos (absent MD neurons and olfactory sensilla): involved in, IBA
- ato (atonal): involved in, IBA
- bsh (brain-specific homeobox): involved in, IMP PMID:23454478
- cato (cousin of atonal): involved in, IBA
- da (daughterless): involved in, IMP PMID:22078884
- Dbx (Dbx): involved in, IMP PMID:19710170
- hth (homothorax): involved in, IEA
- N (Notch): involved in, IEA
- ro (rough): involved in, IEA

Further genes annotated to more specific terms (87):
14-3-3epsilon, 14-3-3zeta, Actbeta, amon, aop, ast, bdg, Blimp-1, boss, br, Cbl, Cka, cnk, csw, CycE, dac, daw, Delta, dos, dpn, dpp, drk, Dsor1, EcR, Egfr,
elB, emc, exex, ey, Fur2, fz, fz2, gbb, gl, grh, Hey, hpo, Hr3, Jra, kay, kibra, klg, ksr, l(2)gl, lola, Mad, mam, melt, Mer, mid,
msi, mts, myo, nej, noc, oc, PDZ-GEF, Pez, phyl, pnt, Ppt1, pros, put, Raf, Rala, Rap1, Ras85D, rho, rin, rl, ru, S, sav, scrib, sev,
sina, Smox, Sos, spg, spi, svp, Tao, tkv, tld, ttk, tup, wts
